negative regulation of cardiac muscle cell myoblast differentiation
Rattus norvegicus, Gene Ontology annotations

Any process that stops, prevents or reduces the frequency, rate or extent of cardiac muscle cell myoblast differentiation.

Identifier: GO:2000691
Synonyms: negative regulation of myocardial precursor cell differentiation
Parent terms: is a negative regulation of myoblast differentiation; is a negative regulation of cardioblast differentiation; is a regulation of cardiac muscle cell myoblast differentiation
Regulates: negatively regulates cardiac muscle cell myoblast differentiation
Aspect: biological process
Evidence codes: ISO sequence orthology

Genes annotated directly (1):
- Prickle1 (prickle planar cell polarity protein 1): involved in, ISO
